Organism: Macaca mulatta
Source: Gene Ontology annotations
Aspect: biological process
Evidence codes: IEA electronic annotation; ISS sequence or structural similarity

Genes annotated directly (1):
- HMGA2 (high mobility group AT-hook 2): involved in, ISS

Genes annotated directly: involved in, IEA (7):
- ITGA2 (integrin subunit alpha 2)
- ITGA3 (integrin subunit alpha 3)
- ITGA8 (integrin subunit alpha 8)
- ITGB1 (integrin subunit beta 1)
- ITGB3 (integrin subunit beta 3)
- ITGB4 (integrin subunit beta 4)
- KDM6B (lysine demethylase 6B)

Further genes annotated to more specific terms (4):
BMP4, HOXA11, TAF10, SIX2

GO term: mesodermal cell differentiation
The process in which a relatively unspecialized cell acquires the specialized features of a mesoderm cell.
Identifier: GO:0048333
Synonyms: mesoderm cell differentiation
Parent terms: is a cell differentiation; part of mesoderm formation
Child terms with annotated genes: mesodermal cell fate commitment (2); lateral mesodermal cell differentiation (1); intermediate mesodermal cell differentiation (1)
